microRNA: hsa-miR-653-3p
Species: Homo sapiens
Database: DIANA-TarBase v9

Targets supported by HITS-CLIP (448):
ABL1 AC079447.1 ACAA2 ACHE ADAMTS19 ADAR ADCY6 ADNP ADO AHDC1 AKAP1 ANKHD1 ANKHD1-EIF4EBP3 ANKRD28 ANKRD36 ANLN API5 ARF4 ARHGEF11 ARID2 ARNT ARRDC1 ARRDC3 ASH1L ATAD5
ATF6 ATF7IP ATN1 ATP11B ATP1B1 ATP5MC1 ATP5MF-PTCD1 ATXN1L ATXN2 ATXN7 AVL9 BCAS3 BCKDK BCOR BIRC6 BLTP2 BRD2 BRD8 BRPF3 BRWD1 BTBD10 BUB3 C16orf46 CAPN7 CAPRIN1
CCDC18 CCNL1 CCT6A CDC14A CDC42SE2 CDH11 CDK16 CDK17 CELSR2 CEMIP2 CEP95 CHST11 CHTOP CKS2 CLTC CLU CNPY2 COG5 COMMD3-BMI1 COPB1 CPNE1 CPSF3 CPSF7 CREBBP CSDE1
CSE1L CSNK2A1 CTBP1 DARS1 DCAF5 DCP1B DCUN1D1 DDX21 DDX31 DEK DENND4C DEPDC1B DGKH DHTKD1 DIP2B DLG1 DMTF1 DNAAF9 DNAJA1 DNAJC13 DNAJC2 DOCK6 DOCK8 DR1 DVL3
DYNC1H1 DYNLL1 E2F8 ECHS1 EED EEF1A2 EEF2 EEIG2 EIF4G1 EIF4G2 EIF5 ELP2 EMSY ENSG00000265303 ENSG00000267318 ENSG00000273155 ENSG00000280893 ENSG00000281348 ENSG00000285130 ENSG00000285645 ENSG00000285953 ENSG00000288640 ENSG00000289027 EPHB3 EPS15L1
ERBIN ERCC6L2 ESRP1 ESYT2 ETFA EXOC6 EZR FAF2 FAM120C FAM222B FAR1 FBXL17 FKBP3 FNIP1 FOXA1 FOXN3 FRMD4A FXR1 G3BP2 GBF1 GDI2 GEMIN6 GLUD1 GMNN GNB1
GNG5 GNPTAB GPATCH8 GPN1 GRHL2 GTF2B HARBI1 HASPIN HEBP2 HECTD1 HERC1 HERC2 HIPK2 HLTF HMCN1 HNRNPF HNRNPUL2 HNRNPUL2-BSCL2 HOMEZ HSPD1 HTT HUWE1 HYOU1 IFRD1 IK
INTS2 IQGAP1 ITPRID2 JADE2 JUN KANSL3 KCNH2 KDM2A KDM5B KHSRP KLHL15 KMT2A KNTC1 KPNA4 KRIT1 LACC1 LARP1B LATS1 LATS2 LGR4 LHFPL2 LIN54 LLGL2 LNPK LUC7L3
LY6G6C MACROH2A1 MAGI3 MAGT1 MAN2B1 MAPK14 MAPK6 MARCHF6 MAST4 MAT2B MATR3 MBTPS1 MCM6 MED13 MED30 MEF2A MEIS2 MGA MGAT2 MIDEAS MIMS2 MINDY1 MISP3 MORF4L2 MOSPD2
MPHOSPH10 MRPL10 MRPL30 MRTFB MSH2 MSH6 MT-ND4 MTA3 MTFMT MTHFD1L MTIF2 MTPN NAMPT NAV1 NAV2 NBDY NBEAL1 NCAPD3 NCAPG2 NCBP3 NCOA3 NCOA7 NCOR1 NDC80 NDUFB1
NET1 NOD2 NOLC1 NPC2 NRARP NRAS NSD1 NSMCE4A NUCKS1 NUFIP2 NUMB NUP153 NUP188 ODF2 ORC5 OS9 OSER1 PAGR1 PAN3 PAPOLA PCBP2 PCNX1 PDCD4 PDCD6IP PDIA6
PDPR PEAK1 PEX1 PHC3 PHF23 PHIP PHLPP2 PHTF2 PIM1 PITPNA PKNOX1 PLAA PNMA1 POLA1 POM121C POMT2 POP7 POU2F1 PPP1CB PPP1R12A PPP1R26 PPP4R3B PRDM6 PRKAG2 PRMT6
PRP4K PRR11 PRRC2C PSEN1 PUS7 PXN RAB1A RAB6A RAB8B RABL6 RACGAP1 RAD17 RAF1 RALGAPB RBFOX2 RBM15 RC3H1 RC3H2 REV3L RFC5 RIF1 RNF216 ROCK2 RPS6KA5 RPS6KB1
RSBN1 RSF1 RSPRY1 RUSC1 SACK1H SALL4 SCAF8 SCD SCP2 SDE2 SEC24A SEC31A SENP5 SENP6 SET SETD3 SETD5 SFT2D2 SH3RF1 SHC4 SIN3A SIPA1L1 SKI SKIC8 SKP1
SLC25A36 SLC35E1 SLC5A3 SLC7A2 SMAP2 SMARCAD1 SMG1 SMG7 SMIM26 SOD1 SON SP1 SPATS2 SPG21 SPIN2A SPTBN1 SPTSSB SQLE SREK1 SRF SRGAP1 SRP68 SRPK1 SRRM2 STAT5B
SUPT16H SYNE2 TADA1 TAF1 TAF3 TANC2 TASOR2 TBL1XR1 TCAIM TDG TDRD7 TEX2 TGOLN2 THOC2 THOC5 TJP1 TLN1 TLNRD1 TM7SF3 TM9SF3 TMCC1 TMEM248 TNPO1 TNRC6C TOB1
TOB2 TOX4 TRA2B TRAPPC12 TRIM44 TTC3 TTC9 TTF2 TUBA1A TUBGCP4 UBA52 UBAP2L UBE3C UBP1 UBQLN1 UBQLN2 UBR5 ULK2 USP12 USP14 USP46 USP6NL UTP18 UVSSA VAPB
VASN VEZF1 VIRMA VPS13B VPS8 WAC WAPL WDR75 WEE1 WNK1 YWHAE YWHAG ZBTB1 ZBTB7A ZCRB1 ZFC3H1 ZMYM3 ZNF106 ZNF148 ZNF35 ZNF618 ZNF813 ZRANB2
